Transcription factor: ZNF148 (zinc finger protein 148)
Species: Homo sapiens
Database: ChEA3, ARCHS4 co-expression library
Content: the 300 genes whose expression follows the factor's most closely across public RNA-seq samples

Co-expressed genes (300):
DNAJB14, USP34, BIRC6, SACS, OSBPL8, ERBIN, N4BP2L2, LNPEP, ARHGAP5, SLC26A5, HPRT1, MTND4P21, PTBP2, SCN3A, UHMK1, IL23A, VPS13C, BLTP1, TAOK1, TERF1P2, AKAP11, ATP11B, MED13, VPS13B, VCPIP1,
KMT2C, PCMTD1, SNRPB, MAN1A2, CREBRF, DICER1, SETX, WDFY3, GOLGB1, GUSBP6, NRSN1, PLCG2, MACF1, ASCL1, REV3L, RPS15, AKAP9, BRWD1, PFN1, ATRX, MGA, VN1R78P, ACAP2, DMXL1, HERC1,
MYO9A, MRPL12, MAP3K2, UBR3, RPS10P18, DST, RALGAPA1, MBNL1, SF3A2, RUNX3, CUL5, UTRN, KIDINS220, BDP1, UBA6, CFL1, RANBP9, TRIP11, ASH1L, RPL18, MYCBP2, SMCHD1, GUSB, AIRE, MAP2K2,
EPS15, APC, USP47, TRIP12, SH3GL1, FER, XRN1, EIF5A, SNRPA, RC3H2, PRKCSH, TASOR, TULP4, CEP57L1, SHOC2, POLR2E, BSG, HIPK3, RNF169, PTBP1, GOLGA4, KATNAL1, BMPR2, ATM, PTBP1P,
AURKAIP1, LCOR, CHD9, AKT3, SLK, RPL8, TNRC6B, SCN2A, CAMSAP2, NCOA2, DOP1A, PPP1R12A, CCDC124, SMG1P1, DDX6, ARHGDIA, ELK4, VPS8, TTC3, ADRM1, NIN, SNX13, PTEN, STXBP5, ATP6V0C,
FRYL, PCM1, SCN8A, TLR10, RUFY3, TMEM259, SCN1A, EEA1, EPN1, SESN3, SRM, ARHGEF12, COX8A, ZBTB37, BNIP3L, PRELID1, PANK3, RO60, EIF3G, ZNF292, SDF4, PIK3CA, SSR1, LSM4, COPE,
NIPBL, TRIM28, CYC1, CDC42BPA, MYDGF, KLHL14, BAX, RAB1B, HECTD1, EDF1, AP2S1, HMGA1, EDEM3, NUFIP2, APPL1, RB1CC1, RALY, ROCK2, SFT2D2, MDH2, FOXN2, ROCK1, NECTIN2, BOD1L1, PPM1A,
TUFM, VARS1, CEP192, SKIC3, ZYG11B, PRMT1, UBR2, KDM5A, PPP2R5E, AHCY, EMD, GNB2, BRD10, FAM13B, CEP170, RUNX1, ARL6IP4, MLF2, CORO1B, PJA2, BCL2L12, RPAP2, BPTF, IFIT1, SCAF11,
BAG6, SYNE2, DAZAP1, GPX4, DNAJC13, MAP3K1, ARFGAP1, SYMPK, FNIP1, GUCY1A2, ZNF91, RPS9, CLOCK, BANF1, BCLAF1, NCLN, TIGD1, NHLRC2, AKT1S1, INTS11, CPEB4, RUVBL2, SMG1, ZBTB41, RLIM,
VPS13D, IQGAP1, ZNF644, RPL29, ZC3H11A, U2AF2, PIK3C3, NUCB1, STAG1, USF3, PPP4C, HELZ, FAU, MTA1, NME4, LPGAT1, CLCN3, AFTPH, MED13L, ARFGEF1, LYST, CSNK1D, RBM42, ANKRD36, NUDC,
NBEA, UBE2M, ANKIB1, TMED9, NOC2L, COX4I1, ZNF24, HSF1, TRAF7, OXR1, OTOG, PDS5B, DCUN1D1, BTBD2, NF1, MRPL37, ATAD3A, HSPBP1, SNRNP70, ATL3, KIF5B, DSCR4, CPSF1, PCNX1, KANSL1L,
YIF1B, SLC25A1, DYRK1A, GSK3B, SMARCB1, NACC1, LRBA, PHIP, HLTF, ATP5MC2, NDUFA11, ANK2, FBXW7, ACTL6B, PKN2, PAPOLA, SECISBP2L, MRPL4, NME9, ZNF460, ZDHHC8, MAD2L2, CSNK1A1, ATG2B, FUS
